eo neuron
Drosophila melanogaster, Alliance of Genome Resources curated wild-type expression

Sensory neuron that is part of an eo-sensillum and whose dendrite innervates the cuticular external sensory structure of that sensillum.

Identifier: FBbt:00005174
Parent terms: is a external sense organ sensory neuron; part of peripheral nervous system
Child terms with annotated genes: des2 neuron (2); les3 neuron (1); v'es3 neuron (1); sensory neuron of trichoid sensillum (33); maxillary palp olfactory receptor neuron (19); sensory neuron of campaniform sensillum (12); mechanosensory eo neuron (4); antennal olfactory receptor neuron of basiconic sensillum (35); antennal olfactory receptor neuron of intermediate sensillum (21); antennal olfactory receptor neuron of coeloconic sensillum (25); antennal olfactory receptor neuron of grooved sensillum of sacculus (2); bristle sensory neuron (52); adult olfactory receptor neuron Gr21a/63a (3); chemosensory neuron of adult labral sensillum 7 (9)

Genes expressed here (30):
- anon-47Aa (anon-47Aa): (embryonic stage 15, in situ reporter) PMID:28305845; (embryonic stage 13, in situ reporter) PMID:28305845; 3 more
- Arl6 (ADP ribosylation factor-like 6): (adult stage, in situ reporter) PMID:15137945
- B9d1 (B9d1): (adult stage, in situ reporter) PMID:15137945
- BBS1 (Bardet-Biedl syndrome 1): (larval stage, in situ reporter) PMID:15137945; (adult stage, in situ reporter) PMID:15137945
- BBS4 (Bardet-Biedl syndrome 4): (larval stage, in situ reporter) PMID:15137945; (adult stage, in situ reporter) PMID:15137945
- BBS5 (Bardet-Biedl syndrome 5): (adult stage, in situ reporter) PMID:15137945
- BBS8 (Bardet-Biedl syndrome 8): (adult stage, in situ reporter) PMID:15137945; (larval stage, in situ reporter) PMID:15137945
- bib (big brain): (pupal stage P6, immunohistochemistry) PMID:9367444
- CG5359 (uncharacterized protein): (adult stage, in situ reporter) PMID:15137945; (larval stage, in situ reporter) PMID:15137945
- cpo (couch potato): (third instar larval stage, in situ reporter)
- IFT46 (Intraflagellar transport 46): (larval stage, in situ reporter) PMID:15137945; (adult stage, in situ reporter) PMID:15137945
- IFT54 (Intraflagellar transport 54): (adult stage, in situ reporter) PMID:15137945
- insv (insensitive): (pupal stage, immunohistochemistry) PMID:21765394
- kay (kayak): (embryonic stage 15, northern) PMID:2116361
- kn (knot): (embryonic stage 12, immunohistochemistry) PMID:15147761; (embryonic stage 15, immunohistochemistry) PMID:15147761; 4 more
- l(3)E7-3-58 (lethal (3) E7-3-58): (embryonic stage 11, in situ reporter) PMID:28305845; (embryonic stage 14, in situ reporter) PMID:28305845; 6 more
- Oseg1 (Outer segment 1): (adult stage, in situ reporter) PMID:15137945; (larval stage, in situ reporter) PMID:15137945
- Oseg2 (Outer segment 2): (adult stage, in situ reporter) PMID:15137945; (larval stage, in situ reporter) PMID:15137945
- Oseg4 (Outer segment 4): (adult stage, in situ reporter) PMID:15137945; (larval stage, in situ reporter) PMID:15137945
- Oseg5 (Outer segment 5): (adult stage, in situ reporter) PMID:15137945
- Oseg6 (Outer segment 6): (adult stage, in situ reporter) PMID:15137945
- pros (prospero): (pupal stage, in situ reporter) PMID:12606283; (adult stage, in situ reporter) PMID:9592110
- rempA (reduced mechanoreceptor potential A): (adult stage, in situ reporter) PMID:15137945
- RluA-1 (RluA pseudouridine synthase 1): (larval stage, in situ reporter) PMID:18093520
- Root (Rootletin): (late embryonic stage, immunohistochemistry) PMID:26483560; (adult stage, immunohistochemistry) PMID:26483560
- scrt (scratch): (embryonic stage 13, in situ reporter) PMID:28305845; (embryonic stage 15, in situ reporter) PMID:28305845; 5 more
- SK (small conductance calcium-activated potassium channel): (third instar larval stage, in situ reporter) PMID:30231996
- smid (smallminded): (third instar larval stage, in situ reporter) PMID:12885565
- svp (seven up): (pupal stage P7, in situ reporter) PMID:12606283
- Ttc30 (Tetratricopeptide repeat domain 30): (adult stage, in situ reporter) PMID:15137945; (larval stage, in situ reporter) PMID:15137945

Further genes annotated to more specific terms (149):
- acj6 (abnormal chemosensory jump 6)
- alka (alkaliphile)
- amos (absent MD neurons and olfactory sensilla)
- ato (atonal)
- ATP8B (ATPase 8B)
- ChAT (Choline acetyltransferase)
- ct (cut)
- DIP-delta (Dpr-interacting protein delta)
- DIP-epsilon (Dpr-interacting protein epsilon)
- DIP-eta (Dpr-interacting protein eta)
- DIP-theta (Dpr-interacting protein theta)
- dpr1 (defective proboscis extension response 1)
- dpr10 (defective proboscis extension response 10)
- dpr11 (defective proboscis extension response 11)
- dpr16 (defective proboscis extension response 16)
- dpr2 (defective proboscis extension response 2)
- dpr3 (defective proboscis extension response 3)
- dpr5 (defective proboscis extension response 5)
- dpr6 (defective proboscis extension response 6)
- dpr8 (defective proboscis extension response 8)
- dpr9 (defective proboscis extension response 9)
- dsx (doublesex)
- Eaat2 (Excitatory amino acid transporter 2)
- Eip93F (Ecdysone-induced protein 93F)
- Fer1 (48 related 1)
- fru (fruitless)
- fuss (fussel)
- Galphaq (G protein alpha subunit q)
- Gr10a (Gustatory receptor 10a)
- Gr21a (Gustatory receptor 21a)
- Gr22e (Gustatory receptor 22e)
- Gr22f (Gustatory receptor 22f)
- Gr28b (Gustatory receptor 28b)
- Gr32a (Gustatory receptor 32a)
- Gr33a (Gustatory receptor 33a)
- Gr36c (Gustatory receptor 36c)
- Gr43a (Gustatory receptor 43a)
- Gr58c (Gustatory receptor 58c)
- Gr59c (Gustatory receptor 59c)
- Gr5a (Gustatory receptor 5a)
- Gr61a (Gustatory receptor 61a)
- Gr63a (Gustatory receptor 63a)
- Gr64a (Gustatory receptor 64a)
- Gr64b (Gustatory receptor 64b)
- Gr64c (Gustatory receptor 64c)
- Gr64e (Gustatory receptor 64e)
- Gr64f (Gustatory receptor 64f)
- Gr66a (Gustatory receptor 66a)
- Gr68a (Gustatory receptor 68a)
- Gr94a (Gustatory receptor 94a)
- Gr97a (Gustatory receptor 97a)
- Gyc89Da (Guanylyl cyclase at 89Da)
- Ir11a (Ionotropic receptor 11a)
- Ir20a (Ionotropic receptor 20a)
- Ir25a (Ionotropic receptor 25a)
- Ir31a (Ionotropic receptor 31a)
- Ir41a (Ionotropic receptor 41a)
- Ir47a (Ionotropic receptor 47a)
- Ir52a (Ionotropic receptor 52a)
- Ir52b (Ionotropic receptor 52b)
- Ir52c (Ionotropic receptor 52c)
- Ir52d (Ionotropic receptor 52d)
- Ir56a (Ionotropic receptor 56a)
- Ir56b (Ionotropic receptor 56b)
- Ir56d (Ionotropic receptor 56d)
- Ir60b (Ionotropic receptor 60b)
- Ir60c (Ionotropic receptor 60c)
- Ir62a (Ionotropic receptor 62a)
- Ir64a (Ionotropic receptor 64a)
- Ir67a (Ionotropic receptor 67a)
- Ir67c (Ionotropic receptor 67c)
- Ir75a (Ionotropic receptor 75a)
- Ir75d (Ionotropic receptor 75d)
- Ir76a (Ionotropic receptor 76a)
- Ir76b (Ionotropic receptor 76b)
- Ir7a (Ionotropic receptor 7a)
- Ir7c (Ionotropic receptor 7c)
- Ir84a (Ionotropic receptor 84a)
- Ir8a (Ionotropic receptor 8a)
- Ir92a (Ionotropic receptor 92a)
- Ir94e (Ionotropic receptor 94e)
- Ir94f (Ionotropic receptor 94f)
- Ir94h (Ionotropic receptor 94h)
- mtt (mangetout)
- nompC (no mechanoreceptor potential C)
- onecut (onecut)
- Or10a (Odorant receptor 10a)
- Or13a (Odorant receptor 13a)
- Or19a (Odorant receptor 19a)
- Or19b (Odorant receptor 19b)
- Or22a (Odorant receptor 22a)
- Or22b (Odorant receptor 22b)
- Or23a (Odorant receptor 23a)
- Or2a (Odorant receptor 2a)
- Or33c (Odorant receptor 33c)
- Or35a (Odorant receptor 35a)
- Or42a (Odorant receptor 42a)
- Or42b (Odorant receptor 42b)
- Or43a (Odorant receptor 43a)
- Or43b (Odorant receptor 43b)
- Or46a (Odorant receptor 46a)
- Or47a (Odorant receptor 47a)
- Or47b (Odorant receptor 47b)
- Or49a (Odorant receptor 49a)
- Or49b (Odorant receptor 49b)
- Or56a (Odorant receptor 56a)
- Or59b (Odorant receptor 59b)
- Or59c (Odorant receptor 59c)
- Or65a (Odorant receptor 65a)
- Or65b (Odorant receptor 65b)
- Or65c (Odorant receptor 65c)
- Or67a (Odorant receptor 67a)
- Or67b (Odorant receptor 67b)
- Or67c (Odorant receptor 67c)
- Or67d (Odorant receptor 67d)
- Or69a (Odorant receptor 69a)
- Or71a (Odorant receptor 71a)
- Or7a (Odorant receptor 7a)
- Or82a (Odorant receptor 82a)
- Or83c (Odorant receptor 83c)
- Or85a (Odorant receptor 85a)
- Or85b (Odorant receptor 85b)
- Or85d (Odorant receptor 85d)
- Or85e (Odorant receptor 85e)
- Or85f (Odorant receptor 85f)
- Or88a (Odorant receptor 88a)
- Or92a (Odorant receptor 92a)
- Or98a (Odorant receptor 98a)
- Or98b (Odorant receptor 98b)
- Or9a (Odorant receptor 9a)
- Orco (Odorant receptor co-receptor)
- OS9 (Olfactory-specific 9)
- pdm3 (pou domain motif 3)
- Poxn (Pox neuro)
- ppk23 (pickpocket 23)
- ppk25 (pickpocket 25)
- ppk28 (pickpocket 28)
- ppk29 (pickpocket 29)
- rn (rotund)
- Snmp1 (Sensory neuron membrane protein 1)
- sNPF (short neuropeptide F precursor)
- tap (target of Poxn)
- Ten-a (Tenascin accessory)
- Ten-m (Tenascin major)
- TrpA1 (Transient receptor potential cation channel A1)
- Trpgamma (Transient receptor potential cation channel gamma)
- unc-4 (unc-4)
- VGlut (Vesicular glutamate transporter)
- Xbp1 (X box binding protein-1)
